Interferon-gamma signaling pathway
Rattus norvegicus, PANTHER Pathway, Enrichment Map gene sets

Identifier: P00035
Note: members projected from human orthologs

Genes (6):
- Ifng (interferon gamma)
- Ifngr1 (interferon gamma receptor 1)
- Ifngr2 (interferon gamma receptor 2)
- Jak1 (Janus kinase 1)
- Jak2 (Janus kinase 2)
- Stat1 (signal transducer and activator of transcription 1)
